# p1 portion of the paranigral nucleus

Organism: Mus musculus (genes given as human orthologs)
Source: Harmonizome dataset Allen Brain Atlas Adult Mouse Brain Tissue Gene Expression Profiles
Set type: tissue
Association: gene-tissue associations by differential expression of gene across tissues
Measurement: gene expression by in situ hybridization

High expression (874):
UGT1A1, AHCTF1, CSNK1G3, ANKK1, CD69, CHRNA5, MAB21L1, EGFR, TACR3, USHBP1, DUSP22, SERPINA10, ACMSD, WTIP, CASR, CXCR3, RTP2, ZDHHC11, HTR1A, RAB9A, IL31RA, SDC2, CHRNA1, EXOSC10, VAPB,
FGF3, ART5, NOTO, ERBB4, DPH2, MYD88, CMKLR1, OR52H1, CRISP1, SLC39A4, TBC1D8B, PCDHB16, TYW5, NHLH1, PARM1, ARID1B, WNT5A, NOM1, ITPK1, MRC1, COL11A1, P2RX3, IFIT1, FOXA1, PGC,
ABCC4, GLRX2, KANSL1L, PATE2, PPP1R3A, RP1L1, MMP23B, ZNF43, CHRDL1, GRP, OR52B2, SPMAP1, NTSR1, B3GALT4, SLC38A5, RET, GPR19, SNAPC1, FZD2, PFAS, ADH5, EN1, BLOC1S3, IGSF10, TSPAN8,
MS4A13, GLCE, DNER, PAX7, SLC6A3, PTGR2, TNFRSF13C, SPMAP2L, ATG2B, ANKRD65, RSAD2, SERPINB4, CHRM5, CNTRL, KLHL5, QRFP, SERPINA11, CASTOR2, NTN1, DACH2, PPP1R3D, NTF3, SLC17A8, AIDA, EPHX3,
BBX, PAX3, NTRK1, ADGRV1, MUSTN1, CTNNA1, EBF2, MAGEE1, SRFBP1, SLC25A13, SLC22A6, PKD1L2, CD93, PRR5L, NOS3, DCTN3, IZUMO1, CFAP20DC, AGMO, BTK, KBTBD2, FSCN3, CHRNB3, SAP18, PKD2L2,
HEPHL1, TWIST2, CHRNB2, NMRAL1, MYL9, MARVELD1, DHTKD1, FBN1, DENND6A, AGGF1, EPHB4, CUBN, MAP7D3, HCAR2, A1BG, GPRC6A, PTGER3, IL7R, KCTD21, CREBZF, ADH4, MBOAT1, IQCJ, CDH1, GHSR,
PSD4, DCTN4, SI, CADPS2, MEIS3, SUSD3, ARHGAP29, SPIDR, ZNF639, CTRL, NOTCH4, LTBP1, C2orf80, CLDN5, VPS18, CLIP2, NTRK3, CTXN2, ZBTB39, ZFYVE16, MYOM3, EYA1, GLB1L, UBL4B, CLEC4M,
NSUN3, LRRC55, KCND3, MPPED2, PCDHA3, DENND1B, ILF3, DENND2B, ASIC3, ACP7, FOXA2, PBX3, RGN, TSPAN6, SHISA6, KLF11, C14orf93, KRTCAP2, BBS4, MGAM, MST1, MATCAP1, USF3, FLT3LG, GLS,
MACROH2A2, ATP4A, AVPR1A, DDC, TGIF2, CYP17A1, ARRDC3, SLC6A13, ARMC12, RASSF6, AP5B1, SLC6A12, CPB2, GFRA1, TSLP, YEATS4, CNTLN, C1D, AASDHPPT, OR1J1, GET1, CSF1, ARV1, MEI4, ANGPTL3,
EOGT, LAMP3, PLXNC1, LUM, DDX42, STPG4, ARID3B, CSHL1, SLC2A4, LPAR1, ELAVL3, RIIAD1, ENPP1, GABRP, TEX11, ADGRE5, ZCCHC17, ARL2BP, IRX1, VSIG1, GRN, PAH, MSR1, NUP155, ZNF804B,
EQTN, ARHGEF39, BNIP3L, ITGAM, MYH13, AP5S1, HPN, GHR, ANKRD24, FLRT3, FHL5, CLEC10A, TNN, CRTC3, RAB44, MSH3, ATAD2, CMBL, PCDHGA6, COLEC12, ANXA1, HMCN1, NFYA, BACE1, IL20RB,
DDX17, ALKBH1, NOX4, RPL31, RAG2, PLOD1, SOX14, H2BC18, FGF16, OR56A3, SPAG8, PCDHB3, PIK3R4, ARRDC2, TRAPPC5, ASCL1, FRMD4A, TMEM33, MLST8, A4GALT, CCDC38, SPMIP8, RAB31, CRYBA2, IQUB,
SPATA7, SNX33, TRAP1, XRCC3, TMTC4, INSYN1, DNAJC1, EPB41L4A, ECH1, CHRNA2, WIPF2, OR2T8, UNC45B, TMEM185B, USP40, OR1S1, ITGB1, ASNSD1, SAMHD1, NOXA1, SLC26A1, PAX4, CRIP1, CNR2, KLF2,
SHCBP1, C18orf54, SMG6, PLOD2, PDE3A, ALDH3A1, SLC6A1, GJB3, OPN1LW, CACNG4, KDM8, BATF3, SLC67A1, RAP1B, GCH1, SLC33A1, HAUS6, CNIH3, OR4D5, ALDH1A1, PDCD1, UPK3B, SH2D1A, SP4, ATAT1,
FGF21, IL6ST, JAML, P2RX1, SCG2, AKR1B1, ZFP3, SUCO, MYNN, ERP44, XRN2, DCXR, BLOC1S4, RNF7, PEX12, IRX2, PPM1N, DOCK11, CSF2RA, EBF1, VASH2, SDCBP2, COLGALT1, PTHLH, SLC25A43,
XBP1, OSMR, TFPI, USP51, BPI, HINT2, IRF8, DCSTAMP, IL13RA2, IGFBP3, TIMCC, LRRC3B, RBM4, ABAT, SH2D7, TAS2R41, CHCHD4, NFATC2IP, SDSL, ZNF91, ITGAE, FSIP1, RUSC2, C1S, F2R,
CLK1, C11orf65, LIX1, USP37, PARVB, LSS, DLK1, FOXD4, PALLD, BECN1, FGR, NDUFA3, HJV, C19orf38, CLSPN, ATRAID, IL13RA1, ATG9B, NKG7, ARID1A, CFH, APBA1, APOOL, RSBN1L, MOB3B,
IRX3, SMAD5, FFAR2, ZBED5, SLC18A2, PRSS41, CACNA2D2, CAPN7, TNNI3, NEDD9, LPCAT3, OPN4, TMPO, CFAP251, CBLN4, TTLL9, TMEM79, FCGR2B, SLC31A2, CD207, FBLN1, RABGAP1, GSC2, CDH20, ACACB,
EPHA5, PCDHGA2, EBPL, PTP4A3, NLRC4, FKBP10, CLNK, ETV4, GPR160, DAAM2, POLE, SRD5A1, SLC46A2, DCAF11, DUSP2, POLB, ZC2HC1C, OPRK1, PPP1R10, TNFRSF19, PTPRU, LCTL, HNMT, NUP210, DRD2,
AJUBA, IFITM3, IDI1, GRIP2, SLC15A3, TCHHL1, PTPRC, PLPP5, BEND5, KCNG3, EFEMP1, FAM3C, TKT, LCA5, HDAC5, SCG5, GAST, PTPRB, USE1, MCEMP1, RLN1, ARHGEF10, GLRA2, CCL3L3, COL11A2,
SNRPD2, ADAMTS12, WFDC1, TBATA, ZG16, SEPTIN12, MYLK, B3GALT1, TMEM229A, FGD5, CLEC1A, AP3B1, PKD1L3, FAM184A, KCNK9, AS3MT, DBX1, OSR2, CR2, TMEM179, LYPD3, PNMA3, SLC26A5, CNTNAP2, REST,
SYDE1, LRCH1, PPCDC, AGPAT2, ATF7, ANTXR2, NIF3L1, PDGFD, OR6S1, SETBP1, CHCHD3, HSPA13, PNPLA2, BBS7, SLC25A11, ADGB, SPOPL, CLPX, IGF1, LARGE2, AP3S2, YARS2, RRH, ZNF567, PLEKHH2,
ZNF593, BTF3L4, CXCL12, CDH13, NR2F2, NHEJ1, DNAAF19, MEX3C, EPO, HACD4, KCNU1, SCRN1, CARMIL3, LPL, FAM163A, MGAT4C, NXPE2, GALM, MTNAP1, AHNAK, DALRD3, WNT7B, NAA50, VWF, OR4E2,
IGDCC3, TSPAN3, IL36R, CLRN1, CD164L2, NLRP12, CDH8, EPHX2, BPIFA2, AGBL3, FLT1, CDC42EP3, MTHFR, ETFB, ARHGEF16, PSMG3, C4orf51, ELMOD2, CREB5, SERINC1, VSIR, RIMKLB, CCL25, GRM6, BMP8A,
REC8, SLC16A3, HHAT, LCN9, PURG, TIMP1, ARHGEF6, B3GAT1, NRM, CTH, DDAH1, RIT2, MKRN2OS, CMA1, FAM193A, CABYR, GPI, OASL, PPP3R2, SLCO2A1, CFAP43, SLC7A5, SOX17, HSD11B1, TCF12,
SLC30A1, CFD, VASH1, AKR7A2, PPP1R16A, TPST1, ID1, KEAP1, KRABD3, EPCAM, MC3R, C2CD4A, OTOA, DPPA4, SNTG2, CAPSL, BEND7, MICU2, RNF152, ROPN1L, TNFSF13, GASK1B, PLB1, OR6K2, OR1L8,
DNASE1L3, INTS8, PTGS2, VDR, GUCY2C, TAAR6, CRISPLD2, TNIP3, ZSWIM2, SCARF1, IVD, CCNB3, SMOC1, TLE3, NME8, KCNQ4, WDR77, RHCG, TOMM40L, BOLL, UTF1, BTNL9, SLC68A1, TFCP2L1, RPL6,
XRCC2, RASGRP3, KLK3, IGSF5, KXD1, LSAMP, GPR142, USP48, NR1I3, CASP4, BTG4, KLF4, CCNDBP1, PLAC8L1, FDFT1, MYOC, SGCZ, ART1, C1QL2, NSUN4, CNGB3, IRAG1, IL1RN, ARHGEF15, BET1,
ST6GALNAC3, GSPT2, ITGA11, GDPD4, POPDC1, VSIG10, BOC, ELF1, PRKAR1B, SHC4, LAMC1, IPO9, IK, POU4F1, IL5, LRIT2, CLEC14A, CFAP97, ACSL1, ITCH, KREMEN1, NUPR1, IQCF1, NUTF2, FCAMR,
KMT5B, CREB3L4, FBLN2, SELL, OR6N1, PDE11A, SACK1H, CTSV, GALNTL6, PLIN3, TRAF3, KANSL1, COX19, EHBP1, OR52D1, DCN, TESPA1, IDH1, RPN2, NBR1, SHROOM1, CALCRL, TIMP3, GRK4, CREBRF,
C11orf58, TRIM56, SLC14A2, MRPS31, MAP3K21, TTLL10, DNLZ, LOC102723899, FITM1, TMLHE, BCL3, CAPS2, FAU, STARD4, HOGA1, CKAP2L, HCAR1, STAT6, FGF20, FIGN, CISH, NATD1, CERS2, SHISA2, ICA1L,
CASQ2, CIRSR, RINL, LEPR, SULT6B1, GALNTL5, LYSMD3, MALL, GRPEL2, TYR, G6PC1, ZDHHC5, UBQLNL, EDNRA, TMED10, FGD6, EDEM1, ZNF688, SLC35A4, GUSB, MRPS34, FAM167A, GYS2, PCDHAC1, UBA2,
METTL18, RIPPLY3, NME5, NDRG2, TM7SF3, SMARCA1, RNASE12, CDH5, CCNH, PCDHGB1, COL4A3, LGI4, HSD17B1, BRCA1, PBDC1, PPY, DRAM1, ATP13A1, OLIG1, SLC22A13, ACOX1, FAM124B, IZUMO3, GPR22, CALML5,
TENT5A, OR8H1, IL15RA, NHLH2, GPR65, YWHAQ, EXOSC5, KIAA1328, EPHA6, RPL26, MORF4L2, NFKB1, TRAF3IP2, BPNT1, C1QTNF2, RXFP3, MYOCD, SERPINI2, SEMA5A, EDDM3B, POU2F3, TRPC6, SNAPC4, PITX2, CSMD1,
CDK14, ESAM, GMPS, CDCA4, GRTP1, SLC44A5, TRDN, TP53, LZTFL1, CACYBP, PHB2, ACSM2A, PTPMT1, PCDH9, CNN1, LRP5, ELF2, HLA-DQA1, USF2, GGCT, FSD2, SNAPC3, BMX, RFX7

Low expression (708):
ZNF469, SOST, TBC1D2, SPP2, LCMT2, OAS3, PIWIL1, TAF1C, DNAH10, KATNIP, POLR2E, MANBAL, AP4S1, RAB4B, GPR63, TPRG1, TBP, ANGEL1, JPT2, IQCC, EIF1AD, ITPA, ERP27, SLC10A5, SEH1L,
ELAPOR2, VEGFC, PEBP4, JAZF1, APBA2, PRELID3A, LZTS1, CAPG, TBC1D22B, ITPRIP, ATP5MF-PTCD1, MRPL41, FAM163B, NAALADL1, SOX30, ATP4B, PLCH2, PIM3, PRADC1, GIMAP1-GIMAP5, DACT2, SNTB2, FOXR2, ZNF583, LRRC1,
CZIB, RAB5IF, CSNK2A2, PLEKHO2, TEX46, TNFSF8, S100A14, NDUFB3, LRRK1, LOC646862, DUOX1, MLLT10, FAM228A, CEP76, VPS45, CALU, PLA2G4F, LACTB, PPIL4, WBP11, MTMR3, IRAG2, UNC13D, SUN3, SLC10A3,
TIMM21, CDC26, ZNF775, RPAIN, TCEANC2, RNF126, ARF4, RABGEF1, ODAD3, OR5AR1, ZNF287, THOC2, PHRF1, SEPHS2, SLC26A9, GALK2, XPO5, PTPRR, INSM1, TNFRSF13B, ADGRD1, JAGN1, PRRG2, C11orf52, HHIPL1,
GDPD1, TMEM60, SELENBP1, SORBS1, TRMT13, IMP4, DDX28, C19orf67, PGBDF, MECOM, CCDC191, C2orf69, NCAPD2, FAM221A, RPS6KA1, TLN2, CTSW, YJU2B, RALY, PSCA, DMRTC2, STPG3, CA11, IFT140, ZNF507,
GFY, THAP12, FIRRM, YRDC, MAPK14, TNNC1, EYA2, WWC2, ZKSCAN1, ATP23, LOC390937, TAF3, JAKMIP2, MTDH, AWAT1, OIT3, SLC3A2, NT5DC2, BRAP, MSTN, SELENOO, HFM1, METTL24, CCDC159, HEY2,
PTGES3L, GSKIP, HMG20B, ZDHHC1, MSC, ZNF48, KLHL12, DDX46, SCMH1, ZNF282, C3orf62, HIRA, RUMY1, CDCP1, TBXA2R, DDHD2, TADA1, POP5, ARPC2, ACE2, IL40, CFAP69, TOMM34, KCTD2, SLCO2B1,
TBX4, PRP4K, DNAAF3, RAB8B, SLCO5A1, STOML3, LGALSL, ZBTB25, CYB5R2, DUSP5, CWC27, LCN12, GPBP1L1, SEC16B, ZC3H3, MAPKAPK3, OPA3, NOC4L, VNN1, RFX2, SLC7A14, KLF8, ARL14, DHRS7B, ORMDL2,
CIPC, RAMP3, HIF1AN, RFC5, C1orf210, IL6, S100A5, PFKFB1, NPM2, FBXW9, CLEC4F, PPP3R1, C1orf159, BTAF1, RASA3, SHB, TREH, TMEM102, RNF20, CDC73, COX18, IFT43, GORAB, ROBO3, NOL8,
EXOC3L1, DDA1, TP63, RAB40B, SP6, ST3GAL2, TOMM40, TENT4B, HYAL2, MIA3, CYTH2, LMNB1, LGR4, INTS7, UBA1, UHRF2, TUSC1, RTN4RL2, SACK1A, ZNF235, TEX56P, TMEM167B, MED25, GATA6, MEIOC,
WDR13, CREBBP, SPEM1, RBMX, GKN1, AMBRA1, TNNI2, TYK2, GPR137C, BRPF1, NSD1, CRB2, TMEM120A, PATL1, LPP, THOC7, DESI2, TADA3, STK38L, ETV3, NUP85, HELZ, PHOSPHO1, RPS6KB1, KCNA7,
CCDC110, TMCO6, THEM5, ANXA6, KCNS2, ETV1, SLC50A1, NSMCE3, PGM5, CXCR6, PDZD8, EHD1, IL13, PXMP2, FKBP8, STAP1, ADIPOR1, SPIN4, SERPINB7, MDGA2, ANKRD26, R3HCC1L, TET3, SLC66A2, DUSP28,
KRT4, ZNF106, TRIM42, DHRS7, POU4F2, ZWILCH, SLC4A11, XRN1, PSMD6, TMEM215, PPP1R14B, PRKD2, UPK2, CABCOCO1, SLC25A16, ATL2, KLK8, RNF181, MFSD8, TMEM71, GUCA2A, GLMN, LYAR, CSTPP1, SLC13A4,
SLC12A9, CFAP53, EDEM2, TTC21B, MYOF, LPCAT2, PPP1R3G, NCKAP1L, NFKBIZ, GMEB2, KIF2B, USP13, IDO2, GIT1, OBP2B, MED9, FGD4, LOC728763, GDNF, TBX19, ARHGDIB, TGFBRAP1, BDP1, PSKH1, B4GALT2,
RTL3, ZYG11A, LOC101928220, NQO1, GABRA5, SRL, ZBTB16, KAT6A, KNL1, UCMA, DDN, ACAP3, HNRNPM, TNFAIP8, BICDL1, RBM22, SP2, TMEM151A, ADORA1, TUSC2, DIXDC1, ANKRD9, CPLANE2, RBM28, MCHR1,
COX11, TESC, HMGXB4, ACR, SF3B5, GCC2, MGAT4B, EIF1AX, OXR1, SMYD4, SCAMP2, PSPN, PLEC, PDE10A, SOWAHA, BAG4, STRA6, ANKRD45, CEP295, RAG1, NOC2L, NUDT13, BABAM2, G0S2, CCL20,
SLC17A5, SNIP1, GATAD2A, TEPSIN, MRPL33, HEBP2, MYORG, RUVBL2, ZNF316, BRIX1, MB21D2, CTCF, CTU1, KHDC4, SLC25A20, ZBTB26, PI16, FAM20A, PRKCD, MYCT1, NEUROD2, DCUN1D3, ROR2, HECW1, MRPS21,
DNAH14, CDKN3, FAM120A, ABO, CDC42SE2, TACC3, NFXL1, XPOT, NPVF, RANBP17, RBM41, NOCT, MORC4, SYNRG, FAM131B, LALBA, ABCE1, ZFYVE26, NPPC, TNFRSF25, TBL3, DUSP18, QTRT2, MEN1, ZC3H18,
SEPHS1, LARP6, EEF1AKMT2, DNAJB5, CYP1A2, SLK, DDX10, FOXI2, PORCN, SEC23IP, TBX15, EIF3B, PCDHAC2, ITGB1BP2, CIDEC, NLRP4, MSL2, RBP2, TFDP1, RNF146, DHX38, RETREG3, ADAMTS17, TRIOBP, ACKR1,
EID2, DEXI, CENPL, MAP3K5, ARL8B, CASS4, ZDHHC8, GCDH, PWWP2B, TAF11, DRC5, MTR, SCYL3, ABCC10, NREP, DIMT1, GML, LYSMD1, VPS8, BORCS8, ARL14EPL, GRIN2A, PNPLA3, SPRY4, GSTM5,
BUD23, RNF24, RBM20, OCM, RAB38, TTLL11, IPPK, ISG20, IL12RB1, KCNA3, RHOBTB1, PCLO, MYO1F, ATF7IP2, MAGI3, CLMB, PROKR2, IL23A, RTF2, FBXO31, ZFP36L2, SLC29A2, NASP, SIL1, CA7,
RAB3IP, PIN4, DZIP1L, LMTK2, MAFB, VGLL3, CHST14, LOC152586, NAA40, GSTK1, FRS2, EDN2, GPATCH1, CFAP299, CARMIL1, HDAC9, ZNF608, FBXL9P, FADD, PHF5A, HP, ZNF277, NACC1, ARPP19, OARD1,
GPR21, LATS1, IWS1, MCEE, TRIM33, MTERF1, ARID3A, XDH, ADAM2, ZGRF1, NXT1, CHMP3, SKIC2, TMEM132D, DNAJC14, REV1, CSTF1, CAMKK1, UBALD1, KIAA1549L, ANAPC11, CYRIB, ZBTB24, TNNT3, SUGCT,
HSPBAP1, NOL9, SVIP, ZMYND10, ZNF646, ZBTB45, PLEKHG4, BMS1, TDO2, ASXL1, C5orf47, B3GNT5, ADAM21, FBRSL1, PAX2, HTR4, PHF21A, TFE3, TBC1D9, CENPE, TOGARAM1, MEPE, DHDH, ZNF800, KCNK6,
CACNB4, PDCD11, KCNV1, GTPBP2, HAT1, LRP8, NUP62, HPS6, NPEPL1, DPP7, SLC17A7, TRIM29, HDAC1, VWC2, SEMA6B, GEMIN8, GPATCH2L, BCL9L, METAP1, KCNG1, YTHDF1, SDHAF2, PYROXD1, XYLT2, RSPO3,
FGD1, OSTF1, MYO7A, TSEN2, TRIAP1, ZNF322, PRPF39, ARL5B, CCDC87, HSF2, SRARP, ST6GALNAC6, DCTN6, CLMP, CTR9, HAPSTR1, FGF9, KLHL28, CCDC14, RAPGEF2, ENTREP2, ZZZ3, SVIL, DNMT3A, FBXL20,
SAP30L, EDN1, PROX2, SMCR8, ZDHHC24, CDYL, ANKZF1, ERI2, DNAI1, SEC22A, EXOC4, TAS2R39, ASGR2, TRAPPC6B, SHLD2, SUCNR1, CCBE1, POLR3GL, RFTN2, MESP2, MCU, CBY2, GSAP, VPS53, HSPB2,
GBA2, TSKS, KLHL41, PIK3CB, CLIP1, SYCN, CTRC, EP300, EIF5B, RAI2, TMEM131, RPRD2, MIER2, ERCC6L2, ZSCAN12, CLBA1, OR4C45, SAXO4, TRIM45, HOMER3, RTN4R, NCAN, B9D2, TAB1, THRSP,
PKP3, AP1S2, ZNF335, TICAM1, ELP6, SIRT7, ZCCHC3, DFFB
